Organism: Homo sapiens
Source: miEAA, miRWalk Pathways mature

microRNAs (7):
- hsa-miR-103a-3p
- hsa-miR-330-5p
- hsa-miR-146b-5p
- hsa-miR-93-3p
- hsa-miR-92a-3p
- hsa-miR-222-3p
- hsa-miR-744-5p

microRNA set: hsa00514 O Mannosyl glycan biosynthesis
